integrin complex (GO:0008305)
Mus musculus, miEAA, GO Annotations indirect mature

microRNAs (66):
mmu-miR-466i-5p, mmu-miR-1892, mmu-miR-207, mmu-miR-362-5p, mmu-miR-466d-5p, mmu-miR-195a-5p, mmu-miR-34b-5p, mmu-miR-362-3p, mmu-miR-126a-3p, mmu-miR-129-5p, mmu-miR-3108-5p, mmu-miR-1190, mmu-miR-342-3p, mmu-miR-181a-5p, mmu-miR-3473c, mmu-let-7b-5p, mmu-miR-758-3p, mmu-miR-5098, mmu-miR-148a-3p, mmu-miR-223-3p, mmu-miR-409-5p, mmu-miR-9-5p, mmu-miR-1960, mmu-miR-320-3p, mmu-miR-669m-5p,
mmu-miR-338-5p, mmu-miR-124-3p, mmu-miR-212-5p, mmu-miR-322-5p, mmu-miR-1968-5p, mmu-miR-19b-3p, mmu-miR-466f, mmu-miR-677-5p, mmu-miR-15b-5p, mmu-miR-761, mmu-miR-466m-5p, mmu-miR-466n-5p, mmu-miR-136-5p, mmu-miR-666-3p, mmu-miR-802-5p, mmu-miR-1894-5p, mmu-miR-26a-5p, mmu-miR-214-3p, mmu-let-7e-5p, mmu-miR-1954, mmu-miR-466k, mmu-miR-377-3p, mmu-miR-1907, mmu-miR-329-3p, mmu-miR-148b-3p,
mmu-miR-883a-5p, mmu-miR-466l-5p, mmu-miR-15a-5p, mmu-miR-152-3p, mmu-miR-1902, mmu-miR-343, mmu-miR-16-5p, mmu-miR-706, mmu-miR-337-3p, mmu-miR-203-3p, mmu-miR-466h-5p, mmu-miR-466j, mmu-miR-1906, mmu-miR-497a-5p, mmu-miR-5120, mmu-miR-17-5p
